tetrapyrrole biosynthesis
Saccharomyces cerevisiae, YeastCyc, ConsensusPathDB

Genes (4):
HEM1, HEM2, HEM3, HEM4
